# negative regulation of cAMP-mediated signaling

Organism: Homo sapiens
Source: Harmonizome dataset GO Biological Process Annotations 2023
Set type: biological process
Association: gene-biological process associations from curated gene annotations
Measurement: association by literature curation

Any process which stops, prevents, or reduces the frequency, rate or extent of cAMP-mediated signaling, a series of molecular signals in which a cell uses cyclic AMP to convert an extracellular signal into a response. (Gene Ontology, GO_0043951)

Genes (9):
- APLNR (apelin receptor)
- CDC34 (cell division cycle 34, ubiquitin conjugating enzyme)
- MGRN1 (mahogunin ring finger 1)
- PDE11A (phosphodiesterase 11A)
- PDE2A (phosphodiesterase 2A)
- PDE3A (phosphodiesterase 3A)
- PDE3B (phosphodiesterase 3B)
- PDE4D (phosphodiesterase 4D)
- UBE2B (ubiquitin conjugating enzyme E2 B)

Link: http://amigo.geneontology.org/amigo/term/GO_0043951
